Set: G70418MS
Species: Homo sapiens
Database: Harmonizome dataset GlyGen Glycosylated Proteins
Link: https://glygen.org/glycan/G70418MS
Set type: glycan
Association: protein-ligand (chemical) associations curated from protein association studies
Measurement: association by literature curation

Genes (27):
- CELA3B (chymotrypsin like elastase 3B)
- IGHG4 (immunoglobulin heavy constant gamma 4 (G4m marker))
- PAEP (progestagen associated endometrial protein)
- DCN (decorin)
- THBS1 (thrombospondin 1)
- MMP1 (matrix metallopeptidase 1)
- CLU (clusterin)
- ITIH4 (inter-alpha-trypsin inhibitor heavy chain 4)
- SERPINA3 (serpin family A member 3)
- RCAN3 (regulator of calcineurin 3)
- VTN (vitronectin)
- CTSC (cathepsin C)
- OLFML3 (olfactomedin like 3)
- JCHAIN (joining chain of multimeric IgA and IgM)
- PTGDS (prostaglandin D2 synthase)
- LUM (lumican)
- IGHM (immunoglobulin heavy constant mu)
- AZGP1 (alpha-2-glycoprotein 1, zinc-binding)
- ALCAM (activated leukocyte cell adhesion molecule)
- BGN (biglycan)
- CALU (calumenin)
- FBN1 (fibrillin 1)
- ASPN (asporin)
- IGHE (immunoglobulin heavy constant epsilon)
- PROM1 (prominin 1)
- CRISP3 (cysteine rich secretory protein 3)
- ANPEP (alanyl aminopeptidase, membrane)
